# Capillary Malformation-Arteriovenous Malformation 2

Organism: Homo sapiens
Source: Rat Genome Database disease ontology annotations
Evidence codes: IAGP association of genotype and phenotype

An autosomal dominant disorder with variable expressivity. Patients have small multifocal cutaneous capillary malformations (CMs) on the head, neck, trunk, and/or extremities, sometimes in association with arteriovenous malformations (AVMs), which are typically located in the brain, face, or extremities.

Genes annotated directly (1):
- EPHB4 (EPH receptor B4): IAGP from ClinVar; IAGP from OMIM; IAGP from ClinVar PMID:16199547; 5 more

Identifier: DOID:9002861
Synonyms: CMAVM2
Parent terms: is a Capillary Malformation-Arteriovenous Malformation
